Disease: Lafora disease
Species: Homo sapiens
Database: Rat Genome Database disease ontology annotations
Description: A progressive myoclonus epilepsy characterized by myoclonus and/or generalized seizures, visual hallucinations, and progressive neurological decline with onset between 8 and 18 years of age that has material basis in homozygous or compound heterozygous mutation in either NHLRC1 on chromosome 6p22.3 or EPM2A on chromosome 6q24.3.
Identifier: DOID:3534
Synonyms: epilepsy, progressive myoclonic 2; EPM2; Lafora's disease; Lafora body disease; Lafora body disorder; Lafora myoclonic epilepsy
Parent terms: is a autosomal recessive disease; is a progressive myoclonus epilepsy; is a Nervous System Heredodegenerative Disorders
Child terms with annotated genes: Lafora disease 2 (1); Lafora disease 1 (2)
Evidence codes: EXP inferred from experiment; IAGP association of genotype and phenotype; ISS sequence or structural similarity

Genes annotated directly (2):
- EPM2A (EPM2A glucan phosphatase, laforin): EXP from CTD; IAGP from ClinVar PMID:12019207; IAGP from ClinVar PMID:14532330; 5 more
- NHLRC1 (NHL repeat containing E3 ubiquitin protein ligase 1): IAGP from ClinVar; IAGP from ClinVar PMID:12958597; IAGP from ClinVar PMID:15781812; 10 more
